Organism: Homo sapiens
Source: miEAA, MNDR precursor

microRNAs (545):
hsa-let-7a-1, hsa-let-7a-2, hsa-let-7a-3, hsa-let-7b, hsa-let-7c, hsa-let-7d, hsa-let-7e, hsa-let-7f-1, hsa-let-7f-2, hsa-let-7g, hsa-let-7i, hsa-mir-1-1, hsa-mir-1-2, hsa-mir-100, hsa-mir-101-1, hsa-mir-101-2, hsa-mir-103a-1, hsa-mir-103a-2, hsa-mir-103b-1, hsa-mir-103b-2, hsa-mir-105-1, hsa-mir-105-2, hsa-mir-106a, hsa-mir-106b, hsa-mir-107,
hsa-mir-10a, hsa-mir-10b, hsa-mir-1179, hsa-mir-1180, hsa-mir-1181, hsa-mir-1183, hsa-mir-1202, hsa-mir-1207, hsa-mir-122, hsa-mir-1224, hsa-mir-1227, hsa-mir-1228, hsa-mir-1229, hsa-mir-1231, hsa-mir-1233-1, hsa-mir-1233-2, hsa-mir-1234, hsa-mir-1236, hsa-mir-124-1, hsa-mir-124-2, hsa-mir-124-3, hsa-mir-1245a, hsa-mir-1245b, hsa-mir-1246, hsa-mir-1247,
hsa-mir-1249, hsa-mir-1256, hsa-mir-1258, hsa-mir-125a, hsa-mir-125b-1, hsa-mir-125b-2, hsa-mir-126, hsa-mir-1260a, hsa-mir-1266, hsa-mir-127, hsa-mir-1271, hsa-mir-1273c, hsa-mir-128-1, hsa-mir-128-2, hsa-mir-1285-1, hsa-mir-1285-2, hsa-mir-1286, hsa-mir-1287, hsa-mir-129-1, hsa-mir-129-2, hsa-mir-1290, hsa-mir-1293, hsa-mir-1296, hsa-mir-1297, hsa-mir-1299,
hsa-mir-1301, hsa-mir-1302-1, hsa-mir-1302-2, hsa-mir-1302-3, hsa-mir-1302-4, hsa-mir-1302-5, hsa-mir-1302-6, hsa-mir-1302-7, hsa-mir-1302-8, hsa-mir-1303, hsa-mir-1305, hsa-mir-130a, hsa-mir-130b, hsa-mir-132, hsa-mir-1322, hsa-mir-1323, hsa-mir-133a-1, hsa-mir-133a-2, hsa-mir-134, hsa-mir-135a-1, hsa-mir-135a-2, hsa-mir-135b, hsa-mir-136, hsa-mir-137, hsa-mir-138-1,
hsa-mir-138-2, hsa-mir-139, hsa-mir-140, hsa-mir-141, hsa-mir-142, hsa-mir-143, hsa-mir-144, hsa-mir-145, hsa-mir-1469, hsa-mir-146a, hsa-mir-146b, hsa-mir-1471, hsa-mir-147a, hsa-mir-147b, hsa-mir-148a, hsa-mir-148b, hsa-mir-149, hsa-mir-150, hsa-mir-151a, hsa-mir-151b, hsa-mir-152, hsa-mir-153-1, hsa-mir-153-2, hsa-mir-154, hsa-mir-155,
hsa-mir-15a, hsa-mir-15b, hsa-mir-16-1, hsa-mir-16-2, hsa-mir-17, hsa-mir-181a-1, hsa-mir-181a-2, hsa-mir-181b-1, hsa-mir-181b-2, hsa-mir-181c, hsa-mir-181d, hsa-mir-182, hsa-mir-1827, hsa-mir-183, hsa-mir-184, hsa-mir-185, hsa-mir-186, hsa-mir-187, hsa-mir-188, hsa-mir-18a, hsa-mir-18b, hsa-mir-1909, hsa-mir-190a, hsa-mir-190b, hsa-mir-191,
hsa-mir-1915, hsa-mir-192, hsa-mir-193a, hsa-mir-193b, hsa-mir-194-1, hsa-mir-194-2, hsa-mir-195, hsa-mir-196a-1, hsa-mir-196a-2, hsa-mir-196b, hsa-mir-197, hsa-mir-198, hsa-mir-199a-1, hsa-mir-199a-2, hsa-mir-199b, hsa-mir-19a, hsa-mir-19b-1, hsa-mir-19b-2, hsa-mir-200a, hsa-mir-200b, hsa-mir-200c, hsa-mir-202, hsa-mir-204, hsa-mir-205, hsa-mir-206,
hsa-mir-208a, hsa-mir-208b, hsa-mir-20a, hsa-mir-20b, hsa-mir-21, hsa-mir-210, hsa-mir-211, hsa-mir-2110, hsa-mir-212, hsa-mir-214, hsa-mir-215, hsa-mir-216a, hsa-mir-216b, hsa-mir-217, hsa-mir-218-1, hsa-mir-218-2, hsa-mir-22, hsa-mir-221, hsa-mir-222, hsa-mir-223, hsa-mir-224, hsa-mir-2278, hsa-mir-2355, hsa-mir-23a, hsa-mir-23b,
hsa-mir-24-1, hsa-mir-24-2, hsa-mir-25, hsa-mir-26a-1, hsa-mir-26a-2, hsa-mir-26b, hsa-mir-27a, hsa-mir-27b, hsa-mir-28, hsa-mir-2861, hsa-mir-296, hsa-mir-297, hsa-mir-298, hsa-mir-299, hsa-mir-29a, hsa-mir-29b-1, hsa-mir-29b-2, hsa-mir-29c, hsa-mir-300, hsa-mir-301a, hsa-mir-301b, hsa-mir-302a, hsa-mir-302b, hsa-mir-302c, hsa-mir-302d,
hsa-mir-302e, hsa-mir-302f, hsa-mir-30a, hsa-mir-30b, hsa-mir-30c-1, hsa-mir-30c-2, hsa-mir-30d, hsa-mir-30e, hsa-mir-31, hsa-mir-3130-1, hsa-mir-3130-2, hsa-mir-3148, hsa-mir-3151, hsa-mir-3163, hsa-mir-3179-1, hsa-mir-3179-2, hsa-mir-3179-3, hsa-mir-3186, hsa-mir-3196, hsa-mir-32, hsa-mir-320b-1, hsa-mir-320b-2, hsa-mir-320c-1, hsa-mir-320c-2, hsa-mir-320d-1,
hsa-mir-320d-2, hsa-mir-320e, hsa-mir-323a, hsa-mir-323b, hsa-mir-324, hsa-mir-325, hsa-mir-326, hsa-mir-328, hsa-mir-329-1, hsa-mir-329-2, hsa-mir-330, hsa-mir-331, hsa-mir-335, hsa-mir-337, hsa-mir-338, hsa-mir-339, hsa-mir-33a, hsa-mir-33b, hsa-mir-340, hsa-mir-342, hsa-mir-345, hsa-mir-346, hsa-mir-34a, hsa-mir-34b, hsa-mir-34c,
hsa-mir-361, hsa-mir-362, hsa-mir-363, hsa-mir-365a, hsa-mir-365b, hsa-mir-367, hsa-mir-369, hsa-mir-370, hsa-mir-371a, hsa-mir-372, hsa-mir-373, hsa-mir-374a, hsa-mir-374b, hsa-mir-375, hsa-mir-376a-1, hsa-mir-376a-2, hsa-mir-376b, hsa-mir-376c, hsa-mir-377, hsa-mir-378a, hsa-mir-378b, hsa-mir-378c, hsa-mir-378d-1, hsa-mir-378d-2, hsa-mir-378e,
hsa-mir-378f, hsa-mir-378g, hsa-mir-378h, hsa-mir-378i, hsa-mir-379, hsa-mir-381, hsa-mir-382, hsa-mir-383, hsa-mir-384, hsa-mir-3940, hsa-mir-409, hsa-mir-410, hsa-mir-411, hsa-mir-421, hsa-mir-422a, hsa-mir-423, hsa-mir-424, hsa-mir-425, hsa-mir-4257, hsa-mir-429, hsa-mir-4306, hsa-mir-431, hsa-mir-432, hsa-mir-433, hsa-mir-448,
hsa-mir-449a, hsa-mir-449b, hsa-mir-449c, hsa-mir-450a-1, hsa-mir-450a-2, hsa-mir-450b, hsa-mir-451a, hsa-mir-451b, hsa-mir-452, hsa-mir-454, hsa-mir-455, hsa-mir-483, hsa-mir-484, hsa-mir-485, hsa-mir-487a, hsa-mir-487b, hsa-mir-488, hsa-mir-489, hsa-mir-490, hsa-mir-491, hsa-mir-492, hsa-mir-493, hsa-mir-494, hsa-mir-495, hsa-mir-497,
hsa-mir-498, hsa-mir-499a, hsa-mir-499b, hsa-mir-500a, hsa-mir-500b, hsa-mir-501, hsa-mir-502, hsa-mir-503, hsa-mir-504, hsa-mir-505, hsa-mir-506, hsa-mir-507, hsa-mir-508, hsa-mir-509-1, hsa-mir-509-2, hsa-mir-509-3, hsa-mir-510, hsa-mir-511, hsa-mir-512-1, hsa-mir-512-2, hsa-mir-513a-1, hsa-mir-513a-2, hsa-mir-513b, hsa-mir-513c, hsa-mir-514a-1,
hsa-mir-514a-2, hsa-mir-514a-3, hsa-mir-515-1, hsa-mir-515-2, hsa-mir-516a-1, hsa-mir-516a-2, hsa-mir-516b-1, hsa-mir-516b-2, hsa-mir-517a, hsa-mir-517c, hsa-mir-518a-1, hsa-mir-518a-2, hsa-mir-518b, hsa-mir-518c, hsa-mir-518e, hsa-mir-518f, hsa-mir-519a-1, hsa-mir-519a-2, hsa-mir-519b, hsa-mir-519c, hsa-mir-519d, hsa-mir-519e, hsa-mir-520a, hsa-mir-520b, hsa-mir-520c,
hsa-mir-520d, hsa-mir-520e, hsa-mir-520f, hsa-mir-520g, hsa-mir-520h, hsa-mir-521-1, hsa-mir-521-2, hsa-mir-522, hsa-mir-523, hsa-mir-524, hsa-mir-525, hsa-mir-526a-1, hsa-mir-526a-2, hsa-mir-526b, hsa-mir-527, hsa-mir-532, hsa-mir-539, hsa-mir-542, hsa-mir-544a, hsa-mir-544b, hsa-mir-545, hsa-mir-548a-1, hsa-mir-548a-2, hsa-mir-548a-3, hsa-mir-548b,
hsa-mir-548c, hsa-mir-548d-1, hsa-mir-548d-2, hsa-mir-550a-1, hsa-mir-550a-2, hsa-mir-550a-3, hsa-mir-550b-1, hsa-mir-550b-2, hsa-mir-551a, hsa-mir-552, hsa-mir-557, hsa-mir-561, hsa-mir-564, hsa-mir-567, hsa-mir-569, hsa-mir-570, hsa-mir-571, hsa-mir-572, hsa-mir-574, hsa-mir-575, hsa-mir-577, hsa-mir-582, hsa-mir-583, hsa-mir-584, hsa-mir-589,
hsa-mir-590, hsa-mir-591, hsa-mir-592, hsa-mir-593, hsa-mir-595, hsa-mir-596, hsa-mir-598, hsa-mir-599, hsa-mir-600, hsa-mir-601, hsa-mir-602, hsa-mir-603, hsa-mir-605, hsa-mir-608, hsa-mir-610, hsa-mir-611, hsa-mir-612, hsa-mir-614, hsa-mir-615, hsa-mir-616, hsa-mir-617, hsa-mir-619, hsa-mir-621, hsa-mir-622, hsa-mir-624,
hsa-mir-625, hsa-mir-627, hsa-mir-628, hsa-mir-629, hsa-mir-630, hsa-mir-632, hsa-mir-633, hsa-mir-635, hsa-mir-636, hsa-mir-637, hsa-mir-638, hsa-mir-640, hsa-mir-641, hsa-mir-642a, hsa-mir-642b, hsa-mir-646, hsa-mir-647, hsa-mir-648, hsa-mir-650, hsa-mir-652, hsa-mir-654, hsa-mir-655, hsa-mir-657, hsa-mir-658, hsa-mir-659,
hsa-mir-660, hsa-mir-661, hsa-mir-662, hsa-mir-663a, hsa-mir-663b, hsa-mir-668, hsa-mir-671, hsa-mir-675, hsa-mir-7-1, hsa-mir-7-2, hsa-mir-7-3, hsa-mir-708, hsa-mir-711, hsa-mir-718, hsa-mir-744, hsa-mir-758, hsa-mir-760, hsa-mir-765, hsa-mir-766, hsa-mir-767, hsa-mir-769, hsa-mir-873, hsa-mir-874, hsa-mir-885, hsa-mir-9-1,
hsa-mir-9-2, hsa-mir-9-3, hsa-mir-922, hsa-mir-92a-1, hsa-mir-92a-2, hsa-mir-92b, hsa-mir-93, hsa-mir-933, hsa-mir-935, hsa-mir-938, hsa-mir-941-1, hsa-mir-941-3, hsa-mir-941-4, hsa-mir-942, hsa-mir-944, hsa-mir-95, hsa-mir-96, hsa-mir-98, hsa-mir-99a, hsa-mir-99b

microRNA set: Multiple sclerosis
